PMC6534361-oncotarget-10-3315.nxml--Fold-change Up
Homo sapiens, Enrichr library Rummagene signatures

Study: PMC6534361
Set type: gene sets mined from supplementary tables of open-access papers
Resource: https://rummagene.com/

Labelled up (16):
ABCB1, APC, AR, ARNT, ATM, BCL2, CDKN2A, CYP1A1, CYP1A2, CYP2B6, MSH2, NAT1, NAT2, RARB, SULT1E1, XPA
